Organism: Homo sapiens
Source: DisGeNET, all sources
Class: Disease or Syndrome

Score 0.1 to 0.3 (24):
- RDH5 (retinol dehydrogenase 5)
- ELOVL4 (ELOVL fatty acid elongase 4)
- GBA1 (glucosylceramidase beta 1)
- GUCA1A (guanylate cyclase activator 1A)
- GUCY2D (guanylate cyclase 2D, retinal)
- HK1 (hexokinase 1)
- NRL (neural retina leucine zipper)
- SIX6 (SIX homeobox 6)
- PRPH2 (peripherin 2)
- RHO (rhodopsin)
- RLBP1 (retinaldehyde binding protein 1)
- RS1 (retinoschisin 1)
- TULP1 (TUB like protein 1)
- MAPKAPK3 (MAPK activated protein kinase 3)
- IFT140 (intraflagellar transport 140)
- DHX38 (DEAH-box helicase 38)
- MERTK (MER proto-oncogene, tyrosine kinase)
- ATF6 (activating transcription factor 6)
- ARL2BP (ARF like GTPase 2 binding protein)
- AIPL1 (AIP like 1 HSP90 co-chaperone)
- WDR19 (WD repeat domain 19)
- RAX2 (retina and anterior neural fold homeobox 2)
- DRAM2 (DNA damage regulated autophagy modulator 2)
- CFAP418 (cilia and flagella associated protein 418)

Score below 0.1, mostly text-mined (15):
VEGFA, PLXNA2, RPE, CDHR1, RDH12, ABCA4, AMD1, AMD1P2, ERG, MYP2, PDE6C, RIMS1, NMNAT1, WDR81, CERKL

Disease: Atrophoderma maculatum
UMLS: C1288283
